Gene set: BMS1
Species: Homo sapiens
Database: Enrichr library BioPlex 2017
Set type: proteins that physically interact with the named protein or belong to its complex
Resource: http://bioplex.hms.harvard.edu/

Genes (10):
- RRS1 (regulator of ribosome synthesis 1)
- RPSA (ribosomal protein SA)
- RPS14 (ribosomal protein S14)
- FGF8 (fibroblast growth factor 8)
- MACROH2A2 (macroH2A.2 histone)
- RPL18A (ribosomal protein L18a)
- ZNF2 (zinc finger protein 2)
- ZBTB48 (zinc finger and BTB domain containing 48)
- CDX1 (caudal type homeobox 1)
- PDGFB (platelet derived growth factor subunit B)
